Compound: AVS-100
Species: Homo sapiens
Database: Probes & Drugs

Targets (8):
- HDAC4 (histone deacetylase 4): cellular pActivity 4.71
- HDAC6 (histone deacetylase 6): inhibitor; biochemical pActivity 7.92; cellular pActivity 7.12
- HDAC9 (histone deacetylase 9): cellular pActivity 4.42
- HDAC5 (histone deacetylase 5): inhibitor; biochemical pActivity 5.16; cellular pActivity 5.16
- HDAC7 (histone deacetylase 7): inhibitor; biochemical pActivity 5.08; cellular pActivity 5.08
- HDAC8 (histone deacetylase 8): inhibitor; biochemical pActivity 5.91; cellular pActivity 5.91
- HDAC11 (histone deacetylase 11): inhibitor; biochemical pActivity 5.29; cellular pActivity 5.29
- HDAC1 (histone deacetylase 1): inhibitor; biochemical pActivity 5.86; cellular pActivity 5.18
